Metalloprotease DUBs
Rattus norvegicus, Reactome, Enrichment Map gene sets

Identifier: 10186593
Note: members projected from human orthologs

Genes (26):
Abraxas1, Abraxas2, Babam1, Babam2, Bard1, Brca1, Brcc3, ENSRNOG00000062927, Ep300, H2ac10, H2ac18, H2ac25, H2ac4, H2aj, Kat2b, Mysm1, Nlrp3, Psmd14, Rps27a, Stam, Stambp, Stambpl1, Ubb, Ubbl1, Ubc,
Uimc1
